Relations of Homo sapiens CEP78 in curated interaction databases, through Pathway Commons

CEP78 interacts with ALDOA (BioGRID) [PMID 24981860]; ASPM (IntAct/BioGRID) [PMID 26496610]; ATF1 (BioGRID) [PMID 25192599]; ATG16L1 (BioGRID) [PMID 37689310]; B2M (IntAct) [PMID 28169297]; BRD4 (BioGRID) [PMID 30554943]; CACNG5 (BioGRID) [PMID 33961781]; CACNG7 (BioGRID) [PMID 33961781]; CALM1 (BioGRID) [PMID 24981860]; CALM2 (BioGRID) [PMID 24981860]; CALM3 (BioGRID) [PMID 24981860]; CALR (BioGRID) [PMID 24981860]; CCP110 (BioGRID) [PMID 28242748]; CD6 (BioGRID) [PMID 33961781]; CDH5 (BioGRID) [PMID 33961781]; CEP250 (BioGRID) [PMID 23443559]; CEP350 (BioGRID) [PMID 34259627]; CEP43 (IntAct/BioGRID) [PMID 26496610, 34259627, 35271311]; CEP63 (IntAct) [PMID 35709258]; CEP76 (BioGRID) [PMID 28242748]; CLEC11A (BioGRID) [PMID 33961781]; CREB3 (BioGRID) [PMID 33961781]; CTNNB1 (BioGRID) [PMID 35271311]; DCAF1 (BioGRID) [PMID 28242748, 29724823, 34259627]; DDB1 (BioGRID) [PMID 28242748, 29724823, 34259627, 35271311].
CEP78 interacts with DDRGK1 (BioGRID) [PMID 32807901]; DLK1 (BioGRID) [PMID 26186194, 33961781]; DPP7 (BioGRID) [PMID 24981860]; DVL2 (BioGRID) [PMID 36398662]; DYRK2 (BioGRID) [PMID 28242748, 29724823]; EEF2KMT (BioGRID) [PMID 33961781]; EFNB1 (BioGRID) [PMID 33961781]; EIF2B5 (BioGRID) [PMID 33961781]; FBXW7 (BioGRID) [PMID 33658012]; FTL (BioGRID) [PMID 33961781]; FUS (BioGRID) [PMID 25192599]; H2BC13 (IntAct/BioGRID) [PMID 30021884]; H2BC21 (IntAct/BioGRID) [PMID 30021884]; HDLBP (BioGRID) [PMID 36244648]; HSPB1 (IntAct/BioGRID) [PMID 25277244]; IKZF1 (BioGRID) [PMID 33961781]; IPO5 (BioGRID) [PMID 35271311]; KATNIP (IntAct) [PMID 26714646]; KBTBD4 (BioGRID) [PMID 35379950]; KCNE3 (BioGRID) [PMID 33961781]; KCTD17 (BioGRID) [PMID 33961781]; LCE3D (BioGRID) [PMID 24981860]; LLGL2 (BioGRID) [PMID 33961781]; LMBR1L (BioGRID) [PMID 31073040]; LTBR (IntAct/BioGRID) [PMID 28514442, 33961781].
CEP78 interacts with MARCKS (BioGRID) [PMID 24981860]; MCC (BioGRID) [PMID 33961781]; MLEC (BioGRID) [PMID 35271311]; MOV10 (BioGRID) [PMID 22658674]; MYC (IntAct) [PMID 17353931]; NAP1L4 (BioGRID) [PMID 35271311]; NXF1 (BioGRID) [PMID 22658674]; PASK (BioGRID) [PMID 24778252]; PCGF6 (BioGRID) [PMID 26186194]; PDIA3 (BioGRID) [PMID 24981860]; PDIA4 (BioGRID) [PMID 24981860]; PER2 (BioGRID) [PMID 33961781]; PIPSL (BioGRID) [PMID 33961781]; PNMA2 (BioGRID) [PMID 33961781]; PPP2CA (BioGRID) [PMID 35271311]; RAF1 (BioGRID) [PMID 36244648]; RC3H2 (BioGRID) [PMID 30209976]; RECQL4 (BioGRID) [PMID 29229926]; RIPK4 (IntAct/BioGRID) [PMID 26972000]; RPS28 (BioGRID) [PMID 24981860]; SH3BP4 (IntAct/BioGRID) [PMID 18654987]; SLC16A6 (IntAct/BioGRID) [PMID 26496610]; SLC7A6 (BioGRID) [PMID 35271311]; SNRNP70 (BioGRID) [PMID 29802200]; SOD1 (BioGRID) [PMID 24981860].
CEP78 interacts with SQSTM1 (IntAct/BioGRID) [PMID 20562859]; STAU1 (BioGRID) [PMID 36232890]; STMN1 (BioGRID) [PMID 24981860]; STT3A (BioGRID) [PMID 35271311]; SUMO2 (BioGRID) [PMID 24981860]; SYT12 (BioGRID) [PMID 33961781]; TMEM182 (BioGRID) [PMID 33961781]; TMEM74 (BioGRID) [PMID 33961781]; TNFRSF1A (BioGRID) [PMID 33961781]; TPM3 (BioGRID) [PMID 24981860]; TRAK1 (BioGRID) [PMID 33961781]; TRIM24 (IntAct/BioGRID) [PMID 24981860]; TRIM33 (BioGRID) [PMID 24981860]; UBR5 (BioGRID) [PMID 28242748, 28689657, 29724823]; UFL1 (BioGRID) [PMID 32807901]; VPS33A (BioGRID) [PMID 29778605]; XPO1 (BioGRID) [PMID 26673895]; YWHAG (IntAct/BioGRID) [PMID 28514442, 33961781]; ZNF324B (IntAct/BioGRID) [PMID 28514442, 33961781]; ZNF331 (IntAct/BioGRID) [PMID 28514442, 33961781]; ZNRD2 (BioGRID) [PMID 33961781].